Organism: Canis lupus familiaris
Source: Gene Ontology annotations
Aspect: biological process
Evidence codes: IBA biological aspect of ancestor; IEA electronic annotation; ISS sequence or structural similarity

Genes annotated directly (5):
- LOC119878376 (trace amine-associated receptor 4): involved in, IBA; IEA
- MAPK8IP2 (mitogen-activated protein kinase 8 interacting protein 2): involved in, IEA
- A0A8I3MY88: involved in, IBA; IEA
- HTR2C (5-hydroxytryptamine receptor 2C): involved in, IEA; ISS
- HTR1A (5-hydroxytryptamine receptor 1A): involved in, ISS

GO term: behavioral fear response
An acute behavioral change resulting from a perceived external threat.
Identifier: GO:0001662
Synonyms: behavioural fear response
Parent terms: is a behavioral defense response; is a fear response
